Gene set: GOBP_REGULATION_OF_TRANSLATION_IN_RESPONSE_TO_STRESS
Species: Mus musculus
Database: MSigDB 2026.2.Mm, GO biological process
Description: regulation of translation in response to stress
Exact source: GO:0043555

Members (29):
Ddx3x, Nck1, Prkch, Ang6, Ppp1r15a, Hbb-bs, Eif2ak3, Sesn2, Ang2, Dnajc3, Eif2s1, Rnh1, Map3k20, Tmed2, Nck2, Eif2ak1, Eif4g1, Krt13, Impact, Gm58354, Eif2ak4, Ang4, Fech, Plxnb2, Pml,
Ang, Npm1, Ang5, Rbm4
